Organism: Homo sapiens
Source: miEAA, miRTarBase mature

microRNAs (7):
- hsa-miR-1286
- hsa-miR-4722-5p
- hsa-miR-8071
- hsa-miR-873-5p
- hsa-miR-153-5p
- hsa-miR-3138
- hsa-miR-1205

microRNA set: TRMT6
